Factor: PRMT1 (protein arginine methyltransferase 1)
Organism: Homo sapiens
Source: GTRD 20.06 (part 1 of 5)
Method: at least one ChIP-seq meta-cluster of the factor in the promoter, -1000 to +100 bp from the transcription start site

Bound genes (14796):
MTX3, KRI1, PPEF1, VLDLR, GLIPR1L2, SNORD53, TRIM21, ADRA1D, SMAP2, NARF-AS2, NUP42, BKGD, TMEM231, CAPZA1, ING5, PSMD14-DT, AC005522.1, COXFA4, BPHL, PIGU, SLC38A2-AS1, ALG13, INO80E, HYLS1, CAMP,
RPS23P3, KAT6B, BX284668.6, CLK1, KRT5, ENSG00000226864, PRKAG1, AL121759.1, MISP, OIP5, EME2, S100A3, LOC101927557, DIAPH1, C1S, AC025766.1, RPP38-DT, LOC124902860, CRY1, ZNF432, ENSG00000263917, TM4SF19-AS1, ELMO1, DYNC1H1, ENSG00000273345,
PMFBP1, SEC16A, XYLT2, ENSG00000267852, AC113189.3, CERS3, USP36, AC040977.1, ENSG00000259288, LOC105370489, ARMC10, NR2C2, KXD1, ENSG00000280744, THUMPD1, MTRF1, UBP1, FAF2, SDC2, SCAMP3, ENSG00000254638, HERPUD2, NEK7, ZMYM3, FIS1,
MRPL18, SPATC1L, RAB26, COA6-AS1, AC012313.9, SPEF2, LUC7L, LINC02205, AUTS2, DHODH, BLOC1S5, IFI27, LOC124904137, NMBR, LOC375196, ATE1, NLRP10, GRK4, TKT, UBB, SNHG10, DICER1-AS1, ENSG00000239911, H2AC25, CENPW,
ACD, ENSG00000242154, NOP53, EMG1, SEMA6A, CSTBP1, ERC1, ENSG00000272645, SNAP25-AS1, DCBLD2, ENSG00000124224, TRIM32, AC131254.2, DNMBP, ENSG00000240050, AMN1-AS1, ENSG00000224786, CDC40, ENSG00000271888, AK7, TRMT2A, AD000671.3, TMEM131L, ENSG00000256632, LINC00908,
CNIH3, NEK2-DT, AC246680.1, SSMEM1, SIPA1L3, ADGRL2, HMGXB4, ENSG00000267360, NPRL3, INTS6, MCM3, ZFYVE1, SLC49A4, SH2D4A, KCNV1, BCKDHB, SPAG4, ATP6V1A, METTL9, BTK, ODAD3, GGN, ENSG00000257135, ZC3H7A, MIR4519,
YJU2B, SH3RF2, RC3H1-DT, GSK3A, C3orf38, DAPK3, ENSG00000259867, CFAP410, TAP2, AGPS, TOP2B, RIN1, SHLD1, P3H4, RRP1, SLC11A1, SPATA24, THNSL2, PHF14, ENSG00000254328, SNAP47, ZNF721, FGFRL1, AC118658.1, LINC01144,
XAB2, AKNA, RNU6-1160P, RWDD2B, NFE2L1-DT, HIF1A, CCPG1, ENSG00000228081, LINC01864, CROCCP2, RO60, ENSG00000283321, MDM2, DIAPH2-AS1, RAP1GAP2, DCP2, MARCHF6, SNORA49, PIK3C3, NDUFB10, LTV1, USP3, GTF3C2, PUM2, AHNAK2,
AC022916.1, AL365356.4, DLG5, C20orf144, LINC03125, NFYC, FBLL1, DUSP6, SERTAD4, FKBPL, EPHA2, C10orf88, WDR53, FABP5P3, ENSG00000260007, TLL2, RNF40, KLHDC8B, ZNF839, PTAR1, SH2D3C, AIG1, EPN1, ANAPC10, FOXP2,
MINCR, RPL3, OGDH, EXOG, RNF139-DT, SNORD60, DTL, ERAP1, SCTR-AS1, LMF2, TTC36-AS1, TRPV2, RAB30, GARS1, TEF, ENSG00000279673, PMPCB, IL6R, AKAP7, CERCAM, BOC, SETD9, S100A5, CILK1, RPS10-NUDT3,
MXI1, CIB4, PDLIM7, TMA7, ZNF513, AGFG2, DNAH5, PHF23, MIR22HG, MIR3619, MIR4638, RPS28, ZNF431, PARP11, ZNF790-AS1, LOC124904890, LOC124900361, HLA-DMA, RNF146, AC126696.1, RCOR1, MTPAP, ENSG00000273189, FMNL3, QTRT1,
CLMP, RNA5SP200, ENSG00000248840, SUGP1, GRIN1, ENSG00000271853, ZNF252P, ENSG00000224727, HSPA1B, PHF6, ENSG00000280299, BTN3A2, PRND, CBY1, APLF, ZNF503, ERGIC3, AC040934.1, AC099508.1, POLR2J3-UPK3BL2, TMEM214, NEDD9, TM4SF19, SMARCAL1, MEIS2,
C4orf51, MYO18A, ITGA9, ENSG00000263212, XPOT, ACOX2, MIR3681HG, GABARAP, TIGD2, AP3D1, ENSG00000130201, RN7SL832P, DCTN6-DT, TXLNA, LANCL2, PCBP3, MBD5, ZNF747-DT, AC009560.1, OSGEPL1, GGNBP2, ENSG00000256966, TEX2, SLC39A7, GNAI2,
MYO7A, FOXA3, LINC01707, OVGP1, SMG7, CIPC, CDIN1, KLHL11, RBCK1, VHL, AHNAK, SLFN5, ENSG00000253784, DYRK3, RELB, IGLV1-51, NAT1, FMO1, TNRC18, SLC13A3, C3orf52, SLC44A2, HOXC11, UBE2K, ENSG00000250573,
CEP41, MIAT, KIF17, UMPS, DCAF10, CUEDC2, AP000355.1, UFC1, RPSAP52, IFT122, ENSG00000228350, PTPRC-AS1, MAFA, CCDC61, TRBV13, MED4, LINC02009, UBE2F-SCLY, BIRC3, ENSG00000253695, MED25, ALDH1B1, OTUD1, IL20RB, SACK1A,
ENSG00000268061, CHTF18, ALKBH4, ZNF236-DT, GRAMD1A, POLA1, ZNF419, LARP7, P4HB, PARD6B, ARPC4-TTLL3, RGS12, TNFAIP3, AC007383.3, LIN52, ENSG00000273049, DYM, PPFIBP2, ZNF224, FBXO21, PSAP, PLG, LRP5, ITGB5, JMY,
PARP16, ENSG00000213297, GJB2, ENSG00000255198, GMIP, GPKOW, RFTN1, ARHGAP24, RNF217, CRIM1, GM2A, TIPE1, CALR, ENSG00000188086, KLHL9, ARL2, RFX1, SLF1, BTF3L4, ENSG00000264630, CRTAM, MIR409, MCM8, ZBTB20-AS5, ENSG00000234177,
SLC25A33, ENSG00000258466, ENSG00000236307, IRGQ, CCNG2, LINC02226, ENSG00000279022, ZNF174, CLU, AC005355.1, GLYCTK, WDR72, AC009229.1, NTNG1, DLGAP4, ST6GAL1, TMEM238, SRPRA, RASSF5, AZI2, RWDD1, BMP4, MISO1, MGST3, C1GALT1C1,
YIPF5, SIKE1, ISCA2, C5orf34, RPSAP31, ENSG00000268790, COPE, PPP1R12A, ELL3, ZNF549, TMEM87A, KMT5B, LMNA, CDH15, SAP30BP-AS1, SP110, LOC124900316, ENSG00000171570, CCDC142, ATM, NEMP1, ENSG00000279742, WHAMM, ENSG00000183514, ETV5,
RNU2-19P, LMCD1, RNU12, CDK6-AS1, STRN3, OMA1, LGR4, AC027277.2, ENSG00000280042, ENSG00000260924, POLR1E, TRIP4, USP6NL, SIAE, AKAP6, UHRF2, FRG1-DT, SPRYD7, LGALS9, ENSG00000264300, FRYL, CLIC1, ZMYND15, FOSL1, ZMYM6,
TP53RK, ENSG00000273269, ENSG00000271631, AC233309.1, MIR3684, AC009061.1, C11orf91, LACTB2, TXNRD1, RBPMS-AS1, ADAM17, YPEL5, ARPC2, GOLM2, SLC25A30, AGPAT3, SET, SPINK9, ENSG00000177738, ENSG00000279809, DENND1C, TRMT10A, ENSG00000255234, PAM, SNX30-DT,
CUL2, ENSG00000273433, PIPOX, TTC28-AS1, LINC02944, CWC25, LOC124904795, ROBO1, AAMDC, SUCLA2-AS1, PLPP6, MANCR, ENSG00000272734, HDAC9, ATF1, MED28, LOC105374780, AC009120.5, RNF175, NECAP2, AK6, U2SURP, ITGA6, DOCK5, PIM3,
LINC00112, SERINC2, GPAM, RN7SL2, SCN4A, KRT16P6, POLR3B, ARLN, TSACC, JPH1, DEDD2, CST9, HSD17B3, ZNF184, C1orf74, SLC41A3, ENSG00000264538, SNHG31, MIR412, ENSG00000265257, TCP1, LOC124903031, EFNA1, GKN1, GPR87,
FAM66B, KHK, ZNF622, GPR19, CCDC81, VGLL1, ENSG00000275227, SHF, BBIP1, DOCK7, CUL5, DUSP7, U7, PSMD7, ETFDH, PPP1R13B-DT, MRPL52, TMEM97, YY1AP1, STK32B, CALCRL, CLIP4, MGAT5, AP006287.2, CUL3,
AC068790.2, ENSG00000226819, AGK, SAMD13, HNRNPL, RNF103-CHMP3, LINC01426, ING1, ENSG00000205464, AL353803.4, BBS9, AC022706.1, ZNF41, USP53, TMEM192, BMS1P4, LOC124902629, RRS1, TMED4, H2AC6, LOC124901990, MFSD2A, NRP2, EIF3M, AC025437.4,
SNORD14C, SHMT1, ARID4A, DUSP11, DZANK1, SLC35E4, BCL2L1, SF3B6, MYPOP, SFT2D3, HYI-AS1, ZNF705A, AKAP9, LINC01962, AJ003147.2, BMP6, UBXN2A, ZBED2, MTAP, SEMA7A, ZMIZ2, SPAG5, GCSH, ARHGAP33, APEX1,
AC018442.2, WWP2, SCAANT1, MYO1B, KCNS3, PCCA, SIX5, ARL6IP4, MTHFSD, FAT3, SIVA1, VIM-AS1, ERAP2, URI1, GCN1, LTB4R2, SYNC, ABCA1, MCC, HCN1, STK25, GIN1, FGF14-AS2, CDC6, EXOSC4,
IL33R, LTBP3, RPL21, ENSG00000235522, NSRP1, RIC8B, GVQW3, RRP15, NID2, PLEKHB2, ENSG00000243024, NRXN2, GBA2, ENSG00000255568, ENSG00000244879, AC012368.1, FAM151B, MGAT5B, HARS2, LRP4-AS1, WDR5B-DT, PLEC, MAFF, PNMA8B, RAET1E-AS1,
AL353708.3, RAB29, INO80B-WBP1, UBL5, RNF6, CHCHD1, TIMM17B, WDR81, KRT8, TBCD, COL11A2, SNX27, RPS3AP7, CAMK2N1, RNF39, MRPS24, WBP4, ARHGAP17, AMPD3, PLEK2, MIR4256, PRAG1, ENSG00000237054, GTPBP2, KIF15,
ENSG00000187695, AC044839.2, AL356488.2, HOTAIRM1, CCDC12, HSP90AB1, THAP11, EZH1, AL137071.1, WDR82, HMGB3P22, ZNF582, ANKRD54, EIF5A2, KCNRG, SORD, CEP44, AC017104.3, ENSG00000255432, TXNDC16, FZD4, EMSY, MIR3649, GTSE1, AC078850.2,
ENSG00000253917, PPP3CB-AS1, MIF, LOC101927572, LIN7C, LINC00886, RDH13, RIPK1, RN7SL738P, AP001267.4, TMEM216, PCAT5, ZFAND3-DT, PAIP2B, ENSG00000278952, CLNK, LOC105369306, GALC, SEPTIN7P1, RBM27-POU4F3, CEP250, VESTAR, MAFG, CYTH2, TMEM14B,
IRX5, AC099509.2, MPC2, LMNB2, TIMM13, ZNF85, RAB1B, TMEM59, ENSG00000232909, CDC25B, SULT1E1, DCBLD1, ZNHIT3, AC137630.3, ABHD17C, STK11IP, CYP20A1, SNRPE, MARCHF4, PPP5D1P, SHC4, ZNF83, SNAPC4, PKD1P6, AAAS,
HUWE1, HILPDA-AS1, RRAGC, LINC01776, FAM219B, OPN3, SNRPF, CCDC126, AC008738.1, EPC1, RABIF, OGG1, AC009495.2, H3C1, CARF, LAMB3, DCAF5, SNAPIN, ENSG00000260657, ENSG00000258186, EXOSC10, RAI14, CCSER2, AHCY, USP11,
MFNG, ATP6V1H, TFR2, CYCS, ENSG00000237493, ZFX-AS1, PFAS, ENSG00000197943, CD8A, CTB-30L5.1, FHIP2B, HERPUD2-AS1, KATNBL1P5, MYO19, SLCO4A1, HOXA10, GCDH, NADK, SECISBP2L, AC024560.1, SNORD118, ZNF165, MVB12A, RAB27B, RNU6-884P,
SOD2, CPSF3, TNFRSF10B, RPL10P15, IL10RB, ENSG00000176700, CORO7, DUSP15, CCNE2, PRR15, H4C13, USP40, IBA57, ENSG00000277602, WASHC2A, AL592166.1, SSBP2, HILPDA, ENSG00000258790, ARL6IP1, ESF1, GTF2H2C, ABCE1, LINC02851, MT-TE,
S100A16, MAX, COQ8A, ISY1-RAB43, CDK1, ENSG00000245750, AC246785.3, ENSG00000267168, ZDHHC13, ENSG00000242602, CAPN8, GON7, SACM1L, FBXL19, MIR4726, AL133410.1, RPL27P3, PITHD1, MOSMO, STIL, EIF2B5, SPCS1, MLYCD, SPAG16, ENSG00000229291,
TAGLN2, HNRNPA1, GCNT2, RNY3, TRAV32, RPS18, LRRC2-AS1, SNAI2, PPIL1, RNA5SP385, CCDC18, KCTD21, ENSG00000237193, TNFSF15, RPL24, CWF19L1, PES1, ENSG00000162840, LINC02112, LIMK1, EPN3, OSMR, ENSG00000231747, ENSG00000238220, AC011601.1,
ENO3, LINC00941, IMP4, LAMTOR4, FAM117A, PAPLN, ZNF180, DNAJC8, HSPA13, TMEM268, MMRN2, VPS52, DNASE1L3, SLC25A11, FBXO22, ZBTB40, SPCS3-AS1, HYCC2, CCNYL1, IKBKG, USP49, ATP6V0E1P1, H2BC26, ESYT2, NDUFA5,
KRABD5, ANKRD36, NR2F6, CFAP276, GNAT1, AP001363.2, EIF3G, EXOC3L1, CREB3L4, FANK1-AS1, HIGD2A, COPS4, SEMA3B, NTPCR, ENSG00000272853, UBE2E3, GARNL3, PAF1, GTF2A2, ZFP42, LMBR1, PLEKHB1, ST6GALNAC6-1, PRSS27, GRHL2,
COQ8B, RMP64, AC010319.3, SLC25A23, SETDB2, AC048341.2, HSPA1L, LRIG3, ZNF233, ENSG00000245768, CRELD1, ZNF570, LOC124904039, UPP2, KIAA0319, CCDC137, MAP3K9-DT, BDP1, MTERF4, ENDOV, BUD13, TIGD5, DZIP1L, MAP2K2, IL17D,
MIR1249, ENSG00000200084, EMP1, VMAC, NARF, TSC1, MAFK, ZNF613, MLXIPL, LOC124901524, SEC1P, ZNF542P, MIR3928, ENSG00000269961, TMEM42, RNF157-AS1, GDE1, RN7SL774P, IPO7, SDHAF3, CDC14A, ENSG00000267986, ACAD11, TRAV36DV7, ARL1,
CHRAC1, LINC01806, DOK7, GRIPAP1, UBALD1, RNF215, RNU6-8, PJVK, FSTL3, RPUSD1, ZNF841, METTL3, MPPE1, RNU5E-4P, MIR4503, ABTB3, ENSG00000277324, C1RL-AS1, SLTM, LINC01089, ZNHIT1, MTCO3P12, TMEM250, MAPK11, KIF3C,
LETMD1, ITIH4, POLR1G, ELP6, LOC93429, KRT80, PRPF31, FAM222A, CBX3P2, BAG5, EPHX3, KLK15, AP000769.2, AC074194.1, SH3PXD2A-AS1, LARP4B, TTF1, MAP3K13, ENSG00000151327, ZFAND5, ENSG00000254860, AKTIP, LPP-AS2, AC079610.1, SHLD2,
MIR3181, PDIA6, SLC25A25, ZNF547, ATP5F1E, TMEM245, UBE2M, RBM18, TGFBI, FUZ, SACK1D, CC2D2B, SIN3A, LINC02823, CORO1B, WIPI2, TMC7, DNAL4, ABCF1, CFAP418, LONP1, SMIM12, CALM3, CNOT2, RNF139,
AGGF1, RNF13, ANAPC1, PDE2A, CERS6, LOC127814295, PSD3, ENSG00000232238, GNAQ, AL034428.1, CABIN1, ZNF782, C1QTNF6, WTAP, IFIT1, ADAT1, GNAO1, FAM156A, SEMA3D, DMXL2, ENSG00000257763, EIF3D, AL451137.2, ACTR3C, DNPEP,
LOC105376713, MADCAM1, MCFD2, MIR3921, NUCB1, TDP1, ZSCAN32, KANK2, ENSG00000179342, ERAL1, LINC02168, ENSG00000254762, SYT5, TIPIN, SYN1, ENSG00000255136, ATRNL1, PDE4DIP, ENSG00000233275, STARD4, CELF6, KCTD2, CA2, ANKRD13A, ZNF451,
ILRUN, LRWD1, ATP1A1-AS1, DCAF7, ENSG00000270562, SAP30-DT, SNORD70, ZNF324B, UGDH, ATXN7L3, FLII, FAM133GP, B4GALT5, TFAM, PBK, GPRC5A, ENSG00000260669, ZNF805, ENSG00000259066, FAM86KP, HDHD3, CEP83-DT, CDKN1B, VAPB, ENSG00000279689,
STX18, SH3BGRL2, CENPL, AL731566.3, USP3-AS1, ENSG00000280155, ENSG00000271980, ORMDL3, ENSG00000275294, C1orf53, SNF8, MYL6B, POLG, LOC101928994, AC012358.3, S100A12, ARRDC1, ADGRL1, TCF7L1, ASCC1, DCP1B, RBFOX2, AC011498.1, GTPBP6, JAG1,
LYPD3, CZIB-DT, HSD17B12, RPUSD4, DNAJB6, TRADD, ENSG00000279063, CCDC159, IFI27L2, CNDP2, WWTR1-AS1, ENSG00000277981, GPATCH2, DNAJA4, CTSF, ING3, TMEM260, NEK10, GLUD1P2, AC004584.3, C14orf93, LOC100421116, LCEP1, EFL1, BTN2A3P,
UTS2B, DNASE1, POLR2J2, SEPTIN10, ROPN1L, ENSG00000275646, ZNF530, USP15, PHF21A, ENSG00000255139, STAG3L5P, ITPR2, ENSG00000267699, CNTNAP2, METTL4, ADGRE3, ZNF778, LRRFIP2, RHCE, PPP3R1, ZFX, ATR, SQSTM1, LRRC56, AF129408.1,
CDKN3, AC243571.2, ENSG00000279733, PSMD5, LOC730098, CEP164, PPP6R2, PYM1, DDX1, IQCC, FPGT-TNNI3K, XXYLT1, PPIA, TIMP1, CDRT15P3, POLDIP3, C18orf32, CBX6, ZNF76, DNAJC16, AL645608.1, CTBP1-DT, CLCA2, MEIS1, MIR548H1,
ZNF672, MAST2, ENSG00000228288, ZNF821, MCTP1, MIS18BP1, AC105219.2, SCML1, ZNF608, YBX3, ENSG00000270316, ANO7, EPS8L2, ATP13A4, NDFIP2, ADD1, YY1, ENSG00000279416, ENSG00000273015, KLC2, OPN5, RNU6-178P, SMIM20, AMN1, TWF1,
ECH1, RNF114, ENSG00000271443, SAMD4A, POM121, MEN1, MEF2A, MIR6860, SND1, KIFC3, AGRN, RNU7-20P, NUP210L, GLOD4, PSMC3, POLR3GL, MT-ND6, FZD9, CKMT2, POLR2F-AS1, MFHAS1, ZNF747, AC006960.3, AL033384.1, VPS41,
PIK3R4, LANCL1, AC003685.1, TMEM183A, S1PR4, RNF11, PROSER1, RERE, HPCAL1, AC009133.4, HAS2, MPDU1, PRR12, SLC22A23, HAUS6, MOAP1, ATP5PO, TXNRD2, AL049780.2, CDK15, HAP1, COL18A1-AS2, EPS8L1, EIF1, AC073842.2,
ATP8B4, RN7SL688P, ENSG00000223745, AP001062.2, MTBP, ZFAS1, GEMIN8, USP2-AS1, ZNF783, RPP25L, FBXL6, SLC2A9-AS1, LINC02984, RNU11-5P, ARPC5L, G6PD, TTPAL, FLRT3, ZNF692, TENM4, TRDMT1, GIHCG, DFFB, ZNF619, ENSG00000259242,
MRPS23, MRPL20, LMBRD2, RPRD2, STK4-DT, SGMS1, ZNF833P, ENSG00000261071, ACOT8, TUFM, ERICH6-AS1, HDAC3, ETV6, KLHL5, MACC1, SRP14, GPRC5B, C18orf54, ATG7, ENSG00000270982, FICD, GTF2IP12, TXNL4B, MIR132, HOMER1,
RN7SL482P, MYL12A, STX7, EIF3I, ZNF414, GSE1, MIR5094, STAM2, TBC1D23, TUBA4A, GPRC5D-AS1, ENSG00000280987, SEC14L5, RGP1, NFE2L3, RPRM, SNX5, ITGB1BP2, SCAMP1-AS1, CEACAM19, AC010761.6, IFT46, PRDM11, CCZ1, GSTZ1,
PANX1, ENSG00000260565, DDX51, CENPU, PA2G4, H3C10, ENSG00000280046, TEX261, THOC1, ENSG00000233805, EPM2A-DT, ZBTB4, ITGA7, MTHFD2L, ENSG00000267340, RNA5SP240, KIF22, SRRT, AC125613.1, HMOX2, AQR, ENSG00000272741, FPR2, AC022154.1, CDC42SE2,
H2AZ2-DT, TBCK, EEF1AKMT3, SCAF8, LY6K, AC100791.1, LOC100287290, OLFML3, BBOX1, RPL27A, ENSG00000233098, DCXR, ENSG00000236200, ENSG00000273331, POLR3G, DUSP5, CLPX, INTS4, VWA2, TSNAX, SLC12A8, RBBP8, SULF2, SVIL, FAM86B1,
DLX4, IRF9, JAK3, TUBA4B, SRGAP3, CARMIL1, MAT2A, NTRK1, ABT1, GALNT11, SNX6, LINC00639, SAC3D1, EXD1, IRS2, SPRY2, RELT, YME1L1, NUDT16-DT, AC124276.1, ENSG00000225880, PGAM5, MIR4665, LINC01823, AC068580.1,
TEX26-AS2, ENSG00000261485, HMBS, RPL13A, ENSG00000243280, RSBN1L, HACE1, IMP3, TULP3, DDIT4-AS1, NOC2L, THOC2, COA3, RNA5SP442, AC068418.1, CDC5L, PANK1, IGF1R, GTF3C5, FAM3C, AL021878.2, LUC7L3, ANKRD53, IDUA, AC073641.1,
CDC7, NUCLEOLIN, ENSG00000259558, ENSG00000255400, FAM111B, SFXN2, RPP40, TATDN3, RNPS1, PIGW, AC011352.3, SGO1, DCTN3, ENSG00000223899, WAC, EEF2, ENSG00000283201, IGLVIV-65, MACROD1, LINC01513, AC064836.3, AL162595.2, TMEM179B, COX7A1, KLF6,
DANCR, PPM1M, POLR2M, FNTB, DHX34, NUDT3, PRMT1, LOC124900217, CAPG, HECA, CPD, ENSG00000226912, ENSG00000250222, FBXW5, VPS51, LRFN4, RNU6-996P, CBX3, C5orf24, COMMD8, TMEM128, C19orf38, WASHC3, PPP4R3A, AGBL1-AS1,
NAGLU, COL4A6, CYP4V2, RNU2-17P, PDAP1, CCDC92B, AC008894.1, ESAM, COX5B, LOC101927702, UBE2N, SEC22C, LRRC10B, EIF5A, PURG, BSCL2, ENSG00000279613, RN7SKP235, MAP4, WIPI1, SLC35A4, CST8, PEX6, RNA5SP492, DLC1,
ENSG00000234193, LIN54, DIRC3, NFKBIA, C12orf76, RGS10, ETS1-AS1, PDCD2, MIR4727, PLK4, HRAS, TK1, TEN1, ABTB1, AC104777.1, TOMM22, GNE, ZSCAN10, CRLF1, PRDX3, PCID2, SMURF2, HDAC10, MFSD8, AC125611.3,
MINDY1, KIAA1671, SF3A2, CBR1, ISG20, JAK2, RPL7AP6, CITED4, NUDT14, DNAJC21, SNAP29, SAPCD2, ZBBX, C6orf89, ALB, CHCT1, SIRT7, MYO5A, LINC01229, JPT2, CEP128, MBP, CNPPD1, COL12A1, MIPEP,
AC011815.1, CDS2, SNORD114-20, LSM5, TPRA1, THOP1, DEMA1, SPATA33, H2BC15, AP001437.1, ERH, ENSG00000119812, AIMP1, ENTPD5, LAMTOR5-AS1, MRPL57, CLTA, C4orf36, FANCE, EIF2B1, NEAT1, ENSG00000272752, B4GAT1, ZFP3-DT, RNU6-260P,
ZBTB35, CCDC92, DERL2, CTNNB1, ENSG00000267179, RAD51-AS1, SNAPC3, MMP24OS, CHIT1, AL359878.1, AP000781.1, ENSG00000246889, SCN8A, RNF222, ARHGAP19-SLIT1, TMEM167B-DT, SHOC2, PEX7, PRICKLE2, GNS, MIR4674, ENSG00000229922, STAM, ENSG00000254552, ENSG00000215464,
ATP5MC2, SCARNA13, NBPF1, HIF1A-AS3, BEND6, PPP2R5C, TBX18, GOLGA8B, RNU7-11P, TSPAN4, LPIN3, FAM89A, CCDC97, CSTF3-DT, POLR3C, PDXDC1, CCDC71L, RETREG2, LINC02541, BRAP, SEM1, CDK19, ZC3HAV1, ZNF678, LOC124902108,
STAMBP, RPL23AP8, SIK2, ENSG00000281311, ARRDC2, METAP1D, ENSG00000259354, CELSR2, STC2, SNORD114-27, HCG27, GRHL2-DT, LINC00881, ENSG00000279840, ARMC8, CIITA, MYO1B-AS1, ENSG00000232445, ENSG00000245904, STK3, REC8, DHRS12, VIRMA, DHTKD1, ZSWIM7,
HMGN2, RBM34, LPAR3, TCF19, RNF43, HINFP, LOC124902280, AC132872.1, PSMG4, PARAIL, HIBADH, PDE4D, FAM149B1, RBM47, UCHL3, THRAP3P1, ENSG00000272679, ENSG00000280062, NUSAP1, TNNT3, SENP3, ENSG00000196295, PRKRA, ACOT13, IL36RN,
SRPX2, IFIT5, SVOP, AMZ2P1, BX322234.2, PHF20, STARD13, DGKG, MOB3A, EFCAB7, TEAD1, TAF15, CDCA5, BBOF1, PEX39, AC136475.4, OSER1, UXT, KPNB1, NRDE2, C10orf55, KLLN, NUTM1, CDK17, RPL31,
RHBDF1, ANKRD40, NMRAL1, ENSG00000188280, ZNF664, IDH3A, PLBD2, WDR87, APEX2, GCSAM, TRMT11, PDE2A-AS1, AC023790.2, HSPD1, FOXP1, TECPR2, AL365436.2, EHBP1L1, ENSG00000260170, WDR4, APOLTP, TGM4, LINC00665, CHURC1, NAA80,
AFF1, PTPN23-DT, C1D, ENSG00000224032, AC123595.2, CD24, LACTB, PREX1, CALCOCO1, DECR2, MOCS2-DT, MAZ, MCOLN1, ENSG00000261553, LOC101929718, ENSG00000282097, AC142472.1, FHL1P1, IFRD1, ASNSD1, ENSG00000279469, KAT6A, LINC00472, FZD7, MYBL2,
ENSG00000250432, UBE2H, RRP9, TSSK6, RABEPK, KDSR, STXBP3, ENSG00000281126, FANCG, EHD2, NDUFB3, TBL1XR1, RNF38, ENSG00000229388, MIMS1, PBX3, GPR176, TCFL5, ZRANB3, MGAT2, RGS4, SLC4A5, RUSC1-AS1, ATP8B3, AGK-DT,
PIK3C2G, TUBA1B, ZMYND10, LAMA5, PHYHIP, INHBA, TMEM200B, MTLN, TTC12-DT, ELAVL2, S100B, MITD1, LINC03015, PMPCA, APOLD1, PCDH9, LINC02522, HSPA8P4, ZKSCAN2, ENSG00000220515, ENSG00000235790, BORCS7, AC064807.3, HTR1A, SNAPC2,
GDF15, IFT81, RPF1, EID3, AAGAB, FAAH2, AC027682.4, PACS1, ENSG00000226856, DNAJC7, PPP1R13L, ENSG00000222895, H2AC14, GTF2F1, SYNE1, BLCAP, VGLL4, TBC1D16, AP1B1, SMG1P1, RAMP1, ZNF593, ENSG00000233565, RXFP1, SLC25A39P2,
WDR5, LAMA3, WDR7, INTS2, DDX19A, USP44, PDCD6, RPL35AP, GJC1, C1orf122, LRP6, VPS13C, MIR1289-1, EMC1-AS1, SCAT8, PNPLA3, RNU6-1105P, RPS2P46, SNORA84, MAP7D1, AP000892.1, MYO1C, AL353708.1, PSMA1, KIF23-AS1,
ENSG00000273047, AC087521.3, SDK1, HDAC2, PDLIM2, RNVU1-28, ANXA8, ANKRD49, ENSG00000249898, CCNA2, LOC105371083, PPP2R3C, CEP112, ENSG00000270136, SLC16A1, STX12, VRK2, ALDH1A2, MED20, ZNF222, USP17L24, THAP2, NAGPA, RCL1, ZC2HC1C,
AC092295.1, AC093904.1, NRG1-IT3, FERRY3, EVI5L, CASP7, BACH2, THADA, WARS2-AS1, C2orf15, RGS20, LINC01271, AC004471.1, DNAAF9, ENSG00000230415, UBALD2, HSPA8, ZSCAN16, Z99774.1, GADD45GIP1, PDZD7, ITPRID2, ENSG00000203441, MTMR11, CAP1,
ENSG00000255104, MIR200CHG, CAPZA2, ZNF300, RPS10P26, IL1RN, RPS2P37, ENSG00000250159, RABGEF1, LINC02345, FGFR1OP2, HYOU1, TIAM1, ATP13A1, DSE, LOC101928924, B3GALNT1, CADM1, CROCC, PLN, FRY, DDX49, MBD6, MAP1A, INSR,
DYNLRB2, LINC01849, RALBP1, NR2F1-AS1, RNU1-1, MIR141, C4orf33, ENSG00000258017, IPO4, ICE1, MRO, APEH, ZNF671, PLCB4, NELFB, RAB18, PPIL2, GALNT18, ENSG00000259349, SCYL3, CYB5D2, AKR1C1, ENSG00000220804, ELOF1, ENSG00000230555,
RPL18A, LURAP1L, KCTD15, RNU6-92P, IST1, ARAP3, FAM229B, TSKU, PMVK, AC004803.1, BPNT1, AC135279.4, EED, UBASH3B, GPI, ENSG00000245059, IPPK, SCEL, PMAIP1, SLC19A2, TOP3A, AC106874.1, HAUS4, CCDC86, TTLL11,
XPO6, MIR3622B, LOC100128770, AC005180.2, OSBP, COX17, SLC60A2-DT, UCKL1, PAG1, KCND2, DRD2, MKI67, MC1R, Y_RNA, ENSG00000234509, AC026803.1, AC005912.2, RNU7-74P, SLX9, SLC9A8, POLE4, DGKH, C2CD3, FAM13A, DLX3,
SPPL3, LRP10, SLC46A3, PLA2G6, RPL23A, LINC01354, CD63-AS1, GNB5, C17orf67, RPS6KB2, LCA5L, ZNF627, SLC4A11, PLK2, NSMCE2, SH3D19, RETSAT, PRSS16, ENSG00000106540, PRPF38B, ZNF226, CEP57L1, ENSG00000255835, SEH1L, ENSG00000283108,
PRKCD, FRS2, PDXDC2P-NPIPB14P, SLX4IP, MAGI2-AS3, MCU, SDR42E1, PPP2CA, LRRN3, ENSG00000280032, BMP1, RABGAP1L, SYS1-DBNDD2, IDI1, PTHLH, MIR17HG, AIPL1, KRT6A, HMGN1P19, AP003123.1, AXIN1, DGAT2, MATCAP1, MIR297, SLC36A3,
ENSG00000234091, AC242426.3, ARNT2, COL9A3, GASK1B, OXA1L, ENSG00000261458, MRPS11, GEM, CD101-AS1, ENSG00000280276, NAA35, DNER, GOLGA8A, SUSD6, OTUD3, MYL5, PBX1, ZNF395, ZBTB21, FOXN3, ENSG00000236347, ASH1L, ENSG00000239969, CRPPA-AS1,
AC009812.1, LOC105372295, NDUFA13, BAD, DSP-AS1, AC008735.2, H2BP3, DENND3-AS1, TLE1, VPS33B, RPS13, AC074138.1, ENSG00000280440, ENSG00000267532, SERPINB7, LRRC37B, SKI, ACAP1, TRMT112, EMC1, ENSG00000262708, PPP3CA, BLVRA, PRPF4, TSEN15,
FAM131B-AS2, ENSG00000228485, ATP2A2, RBM33, ARID2, S1PR3, TIGD7, TLE3, BOP1, FBXO39, PDE7B, LOH12CR2, DDX47, PTAFR, NT5DC2, ZNF558, VEGFA, EHBP1, MANBAL, PHLDB1, FEM1C, RUNDC3A, MIR3178, TMPRSS11F, NCKAP1,
SAMD3, CALB2, ENSG00000268173, HLA-G, AC017083.1, MRFAP1L1, TFG, MARK3, AC010319.5, CDC50A, AC098934.4, PRORP, UBA1, THTPA, TSNAXIP1, TEN1-CDK3, VAV2, CCDC194, ENSG00000267140, ENSG00000266904, IGLV6-57, KCTD20, FAM234A, PDIA3, EP400P1,
FZR1, MRPS18C, ANKRD23, ENSG00000188850, PTPN23, RBMS2, ERF, ENSG00000230165, ZNF789, MRE11, LOC100421141, WWC3, AL035045.1, ZMYND12, SLC16A13, AL133243.1, ENSG00000248288, HPS5, SNORD58A, DPYSL3, ENSG00000283590, PDHB, ENSG00000105793, ZGPAT, PSMD11,
AC078828.1, MINDY2-DT, AC025287.2, ENSG00000261067, PABPC1, ANAPC5, RNF135, PWP2, SEC14L1, MFAP1, RNU1-6P, ENSG00000229167, SPAG7, TBILA, UBE2D4, CYYR1, RNU6-1220P, GATA3-AS1, BMI1, DDX11L10, SAMD9, RPL34-DT, DPP9, CTNNA1, GPR199P,
PAFAH1B3, FLYWCH2, ATP6V1C1, RAB14, SNTB1, B4GALNT3, SUDS3, LOC124903074, ENSG00000230185, AL109976.1, FBXW8, ENSG00000230530, CCDC88A, SYT12, ZNF667, AC087623.3, TCF4, PIGO, HECTD1, KMT5A, RNVU1-2A, BIN1, BAHD1, RALY, SPTY2D1,
RPS23, AC007491.1, SCAP, ENSG00000256007, MAEA, ANKRD28, WDFY3-AS2, FBXO9, GPER1, RPL27P7, USP47, RNF181, GJB4, EDAR, CBLB, PRR13, MINDY2, LIMA1, SUGT1P4-STRA6LP-CCDC180, TMEM177, PARP3, DEXI, F11R, ZMYM1, SURF1,
HEATR4, LINC01010, SLC38A3, RN7SL636P, ENSG00000275674, ADAMTS6, KCNK1, FCRL4, CHMP1A, PPIG, ENSG00000254610, CWH43, PSKH2, AC105450.1, POP5, ENSG00000260706, ACVR1B, PI4KB, EXOC5, ENSG00000233656, KIF27, SCP2, DHRS2, SNTB2, PRMT5,
ZNF185, ETS1, AL139035.1, GCAWKR, SESN1, SNX8, AL360270.3, RAD18, IVD, ENSG00000259595, SP100, EOLA1, MECR, ANP32B, HIKESHI, S100PBP, KRTDAP, CMTM3, ZNF554, ENSG00000260774, DRC3, HOXA9, MNT, MTERF2, KLK10,
CTDNEP1, AC010632.1, AC079447.1, LOC124903098, TYRP1, ADAT2, CABLES2, SNRNP70, HK2, KANSL1-AS1, CD109, TMSB4X, NMNAT2, TLR6, EMC9, PSENEN, XPC, NAT10, ALG12, FTL, PCCB, ZFAND2B, GNL3, ENPP5, ENSG00000115239,
LAMB4, BBS2, ZNF845, TTC33, MIR4716, PRXL2B, PAICS, MAP7D3, LONRF1, OSTCP2, TTC19, JTB, PTGES2-DT, NBAS, RCBTB2, CYP46A1, ESYT1, MIR9-3HG, CASC3, LOC124904695, BAG4, CPB2-AS1, AL451007.2, CFAP69, ACSF3,
ENSG00000268364, ENSG00000279174, FAM25BP, EIF3F, GABPB2, ZNF321P, SFSWAP, MAFTRR, MIR31HG, RNU7-194P, VN1R46P, LINC01637, LINC02532, ANKRD36B, ENKD1, ENSG00000268400, TRPV3, TMEM229B, RN7SL635P, SMARCC2, SYT7, PRPF18, NDUFV2-AS1, PANK2, MRPS31P5,
LGMN, LOC124906013, FBXL12, ENSG00000267261, TMPO-AS1, PRDM4, OR6C70, MCM3AP-AS1, RNU7-195P, GATAD1, PSMB10, RNF19B, PPFIA4, TOR1AIP1, OXR1, CCZ1B, DENND5A, GARIN1B, LOC100131496, MNS1, UBR2, ZSCAN31, VTCN1, ENSG00000215790, PTGR2,
PRRT3-AS1, IFT80, ARHGEF39, ENSG00000259171, MAD2L1, MBD4, AZIN1, CHAMP1, SCARNA2, COMMD4, ZBTB17, AMDHD2, KAZN, MIR4259, LOC105371062, MIR4488, TM7SF3, ZNF473, BCAP29, C8G, ENSG00000272438, ENSG00000215296, ENSG00000188223, PALLD, ENSG00000229666,
AL360012.1, PLEKHM1P1, DNAJB9, RPL17, GCOM1, CSPP1, RPL4, ENSG00000279699, LINC01350, AC008443.4, SLC41A2, TANGO2, BTBD8, PKNOX1, TM4SF1, RNU6-444P, ENSG00000244036, HAT1, TUBGCP6, KBTBD11-OT1, SERINC5, OXCT1, KCTD6, ENSG00000262953, RNPC3-DT,
RPS17P7, WDR83, ATG9A, SAMTOR, TERF2, CCNG1, SNRPD2, LIMK2, PSTPIP1, RGS19, CD109-AS1, TOB1-AS1, ENSG00000231294, MIR4482, RPL8, DNLZ, MIER2, BORCS8, ENSG00000270069, TSPAN14, MIEF2, MUCL1, NCOR2, AOC2, GLI3,
ENSG00000260404, LRCH4, TRAJ7, USP8, MACF1, RPS25, FBXL5, LAD1, ASH2L, CHCHD7, ILK, ZNF585B, ARHGAP27, GCLM, MIR4495, BPTF, ENSG00000181741, AC125494.1, MSGN1, SKIDA1, PTPRE, MTUS1, EPOP, MGRN1, RN7SKP192,
GPR83, DCTN5, SP4, ENSG00000243440, ANXA5, DDX21, GLG1, LOC100419928, BRD9P1, RAB30-DT, VARS2, CTSA, UBXN7-AS1, RGL2, VPS13B-DT, RAD52, ENSG00000268193, RNA5SP425, ENSG00000154874, ATP4A, LOC124905119, UBE2V1P4, SEC24B-AS1, CKLF, SYT17,
METTL13, PAXBP1-AS1, CCDC51, SART1, ENSG00000249141, SLC25A28, EEF1D, FCSK, ADSL, ENSG00000240216, GTF2IP9, TTC7B, ENSG00000272459, KHSRP, FHIP1A, ENSG00000270604, APC, ENSG00000231793, ENSG00000223928, LCORL, LOC124902769, RNA5SP180, CCDC57, CAAP1, RASSF7,
COL4A3, SLITRK6, RPS7P11, KRT6C, DNAJB2, MRPL43, LRRC40, CPT2, MAGOH, TMX2, PGAP3, PEMT, FBXL17, SNCG, ARHGEF18, TZMP1, KBTBD8, SGSM2, SLC26A6, HIVEP1, NENF, ZNF142, AL157888.1, AKAP1, ANO6,
OLFM2, DHRS11, SCARB1, CCDC90B, ERI2, RPL30, FRAT2, LOC105379301, ZDHHC24, SMIM30, TXN2, NQO1-AS1, MDK, TMX1, AC126178.1, DYNLL2-DT, ACTR6, UBAP2, LRP12, SYCP2L, KIF20A, PSMC4, GTPBP4, CEP104, PPA1,
TRMT1L, EXTL1, ENSG00000267144, ZNF84, RFX2, VAC14, TBC1D25, UXT-AS1, WBP2, ENSG00000259251, RAB32, THOC3, MAP3K7CL, ZNF808, ENSG00000225046, AC100793.2, ANAPC11, RNA5SP241, ENSG00000206828, SRCAP-AS1, MRFAP1L2, SLC25A36, HPF1, TGIF2, COMMD1,
GTF3C6, NOP2, AFG1L, ENSG00000273184, AC139530.1, ETV4, LGALS8-AS1, ENSG00000278388, SLC22A4, ZNF207, SCYL2, NPC1, SNORD54, FBXO5, STK26, CCNB1IP1, ENSG00000226445, ENSG00000273360, ENSG00000244153, CYB561D1, FAM151B-DT, ABHD14B, SLC7A5P1, PCMTD2, EHMT1,
RECQL, MIR4466, PUF60, CLHC1, RBM25, AP2A2, ORAI3, AC084809.1, PLAGL2, AKAP2, ROBO4, CDHR2, MLX, UBE2C, APTX, SNCAIP-AS3, GPR183, PEX13, AC099541.1, RFC5, PUS7, H6PD, ACTA2, WASHC2FP, ZBTB12,
LINC01116, KLHL20, DNAJB5, ENSG00000248121, PKMYT1, FAM8A1, EGR2, Z82244.2, THAP5, EPM2A, UBXN2B, ZBED3, PTDSS2, ENSG00000267278, ENSG00000232046, RASGRF1, AC134772.1, ZNF37A, SMYD3, VCF2, FARSB, KNOP1, LOC645967, AC091271.1, ARID5B,
RPL39, SLC9B1, HMGB1P50, NACA3P, SPRR2C, LOC102723305, EPAS1, PAPOLG, ZUP1, APIP, HSPB2-C11orf52, CPEB4, ENSG00000260624, CNNM4, STOML1, ZNF778-DT, DUS2, AP005329.2, AC084018.2, AC090912.1, SSR1P2, ENSG00000267173, ENGASE, TPCN2, TCTN1,
CNTN2, LOC124901582, SMIM2-AS1, CDK5RAP3, PROSER3, ARID1A, ENSG00000177337, ANXA9, SF3A1, FBXL8, LGI4, RPL28, ENSG00000280671, UQCRBP2, C4orf54, REPIN1, POLR2J, STAT1, AC122688.2, DLG1, JMJD4, PRKN, NANP, ENSG00000279601, MAN1B1-DT,
MIR3926-2, MAP1B, LERFS, ZNF567, ENSG00000216621, REXO4, TANGO6, ANAPC7, DDX39B, GLIPR1L1, COX6B1, TMEM30A-DT, LINC01527, SRP72, RSL1D1, TTLL9, MOV10L1, USP18, HM13-AS1, ENSG00000242358, ZNF502, LOC105372705, SH3BP1, MRPL47, NTAN1,
RNF103, ENSG00000283000, CEP63, DAW1, CA14, ASF1B, LINC02764, ENSG00000224260, EXO1, PGLS-DT, AL139241.1, TTI2, AC019349.1, ENSG00000233270, RNU6-532P, LINC01465, FEN1, EML1, CDKN2C, MUC12-AS1, PSMD8, DIP2C, SAR1A, ZFAND4, SPINT1-AS1,
RBM19, ZNF699, HHATL, MIR5088, LPAR5, MTX1, ATG14, NLE1, THAP1, ACTR1B, SLC38A5, PGAP2, LOC105371401, TJP2, RRM1, ENSG00000279753, EIF2B4, ZNF230, MT2A, GCC1, TAF1D, MTMR3, NOP10, GPN1, LINC01634,
RPL15, MT-TR, ARMH3, OGFOD2, UFL1, RNASEK-C17orf49, SUN1, PRKDC, ARMC12, ATP6V1G2-DDX39B, ZNF383, VTI1B, URAHP, MDN1, AC145285.2, MIR4672, PKP1, VIM, TUBB4B, AC145124.1, TRIM38, TAF12, AC010542.2, ELK1, PNRC1,
ENSG00000244627, URGCP, KCNIP2, SLC27A1, TUBG1, SPATA17, MAP7, SH3PXD2B, ZNF146, NECTIN4, RHOG, POLD4, SMCO2, BCYRN1, CHSY1, ZSCAN9, FAS, PLEKHG5, TP53AIP1, CDK16, MED22, ENSG00000228917, KRT42P, AC079305.1, JMJD8,
MCRIP1, IKBKB-DT, DCUN1D3, ECHDC1, SARAF, TP53BP1, IL17C, GMPPB, ZSCAN5A, ELL2, ENSG00000158747, ENSG00000255073, AMBRA1, COPZ1, THUMPD3, C11orf71, AP001107.3, CACUL1, FIP1L1, SOX9, TLN2, TK2, ENSG00000126861, ENSG00000270798, HPSE
